# MAST3 (microtubule associated serine/threonine kinase 3)

Organism: Homo sapiens
Source: KEA3, ARCHS4.coexp library
Content: genes co-expressed with the kinase across public RNA-seq samples

Co-expressed genes (300):
ABCA2, ABR, ABTB1, ADAM11, ADAM8, ADGRB1, ADGRB2, ADGRE3, ADGRE5, ADGRG3, AGAP2, AK5, AKNA, ALOX5, ANKRD13D, ANKRD24, APLP1, APOBR, ARHGAP30, ARHGAP45, ARHGAP9, ARHGDIG, ARHGEF1, ARHGEF4, ARNT2,
ARRB2, ASPNAT, ATG16L2, ATP1A3, ATP2B2, ATP2B3, B3GAT1, BRSK1, BSN, C2CD2L, C5AR1, CA11, CABP1, CACNG3, CALM1, CALM3, CAMK1D, CAMK2A, CAMK2B, CAMK2N1, CAMKK1, CAMKK2, CAMTA2, CASKIN1, CBX6,
CBX7, CCDC88B, CD37, CDK5R2, CEACAM3, CEND1, CFP, CHD5, CHRM1, CHST1, CLIP3, CLSTN3, CNTNAP1, CORO1A, CPLX1, CPLX2, CPNE5, CPPED1, CRACDL, CREG2, CRTC1, CSF2RB, CSF3R, CXCR1, CXCR2,
CYTH4, DDN, DENND3, DGKZ, DIRAS1, DIRAS2, DLG4, DLGAP1, DLGAP3, DMTN, DNM1, DOC2A, DOK3, EFHD2, FAIM2, FAM131A, FAM157A, FAM163B, FBXL16, FBXO41, FBXO44, FCGR3B, FFAR2, FGD3, FGR,
FMNL1, FPR1, FPR2, FRRS1L, GABBR1, GABBR2, GABRD, GALNT9, GAS7, GLT1D1, GMIP, GNAO1, GNG7, GPSM3, GRIN1, GRIN2A, GRK2, HCK, HCLS1, HCN2, HLA-C, HLA-E, HPCA, HPCAL4, HRH3,
ICAM3, IDS, IL17RA, INKA2, IQSEC1, IQSEC2, IQSEC3, ITPK1, JAML, JPH3, JPH4, KCNA2, KCNAB2, KCNH3, KCNJ4, KCNJ9, KCNQ2, KCNS1, KCNT1, KIAA0513, KIF1A, KIF5A, KNDC1, LDLRAP1, LGI3,
LILRA2, LILRA5, LILRA6, LILRB3, LMTK1, LMTK3, LRRC25, LRRC4B, LRTM2, LSP1, LYNX1, MAP1A, MAP3K10, MAPK8IP1, MAPK8IP2, MAPK8IP3, MAPT, MBP, MEFV, MGAT5B, MMP25, MNDA, MOB3A, MOBP, MPPED1,
MTURN, MYO1F, NAPB, NCDN, NCF1, NCF1B, NCF1C, NCS1, NDRG4, NFAM1, NGEF, NLRP1, NLRP12, NPTXR, NRGN, NRXN2, NTNG2, NYAP1, OLFM1, P2RY13, PACSIN1, PALM, PANX2, PDE1B, PDZD4,
PGBD5, PHF24, PHOSPHO1, PHYHIP, PI4KA, PIANP, PIK3CD, PITPNM1, PITPNM3, PLCB2, PNMA8B, PPP1R9B, PPP2R2C, PRKAR1B, PRKCB, PRKCG, PRRT2, PSD, PSD4, PSTPIP1, PTAFR, PTEN, PTK2B, PTPN5, R3HDM2,
R3HDM4, RAB11FIP4, RAB3A, RAB6B, RAP1GAP, RAP1GAP2, RAPGEF4, RASGRF1, RASGRP4, RASSF2, RBFOX1, RBFOX3, RGS14, RIMS3, RIPOR2, RPH3A, RUNDC3A, SCAMP5, SCN2B, SEMA4D, SEPTIN5, SHANK1, SIGLEC14, SIGLEC5, SIRPA,
SIRPB1, SIRPB2, SLC12A5, SLC12A9, SLC17A7, SLC25A23, SLC48A1, SLC6A17, SLC8A2, SMAP2, SNAP25, SNAP91, SNCB, SNPH, SOWAHA, SPI1, SPOCK2, SPTBN4, SRCIN1, STX1B, STXBP1, SULT4A1, SV2A, SV2B, SYN1,
SYN2, SYNGR1, SYP, TECPR2, TMED4, TMEM130, TMEM151A, TMEM151B, TMEM59L, TMOD2, TNFRSF10C, TNK2, TPPP, TSPYL1, TTBK1, TUBB4A, TUBGCP6, UNC13A, UNC5A, VAMP2, VNN2, WAS, YPEL3, ZDHHC18, ZNF365
